Organism: Candida albicans SC5314
Source: Gene Ontology annotations
Aspect: biological process
Evidence codes: IEA electronic annotation

Genes annotated directly (1):
- CAALFM_C102970WA (uncharacterized protein): acts upstream of or within, IEA

GO term: ergothioneine biosynthetic process
The chemical reactions and pathways resulting in the formation of ergothioneine, a naturally occurring metabolite of histidine with antioxidant properties.
Identifier: GO:0052699
Synonyms: (2S)-3-(2-mercapto-1H-imidazol-5-yl)-2-(trimethylazaniumyl)propanoate biosynthetic process; 2-mercaptoergothioneine trimethylbetaine anabolism; 2-mercaptoergothioneine trimethylbetaine biosynthesis; 2-mercaptoergothioneine trimethylbetaine biosynthetic process; 2-mercaptoergothioneine trimethylbetaine formation; 2-mercaptoergothioneine trimethylbetaine synthesis
Parent terms: is a sulfur amino acid biosynthetic process; is a amino-acid betaine biosynthetic process; is a modified histidine biosynthetic process
